Organism: Danio rerio
Source: Gene Ontology annotations
Aspect: biological process
Evidence codes: IBA biological aspect of ancestor; IMP mutant phenotype

Genes annotated directly (3):
- gja1a (gap junction protein alpha 1a): involved in, IBA
- gja1b (gap junction protein alpha 1b): involved in, IBA
- gja3 (gap junction protein, alpha 3): acts upstream of or within, IMP PMID:20675583

Further genes annotated to more specific terms (1):
- gja5a (gap junction protein, alpha 5a)

GO term: cell communication by electrical coupling
The process that mediates signaling interactions between one cell and another cell by transfer of current between their adjacent cytoplasms via intercellular protein channels.
Identifier: GO:0010644
Parent terms: is a cell communication
Child terms with annotated genes: cell communication by electrical coupling involved in cardiac conduction (1)
